# PMC6503977 F7

Organism: Homo sapiens
Source: Enrichr library PFOCR Pathways 2023
Set type: genes read from a pathway figure of a published paper
Resource: https://pfocr.wikipathways.org/

Genes (10):
- PTCH1 (patched 1)
- CCND1 (cyclin D1)
- FOXD1 (forkhead box D1)
- GLI2 (GLI family zinc finger 2)
- CDK4 (cyclin dependent kinase 4)
- CDK6 (cyclin dependent kinase 6)
- SMO (smoothened, frizzled class receptor)
- GLI1 (GLI family zinc finger 1)
- CDKN1C (cyclin dependent kinase inhibitor 1C)
- SHH (sonic hedgehog signaling molecule)

Study: PMC6503977
